Phenotype: decreased meiotic recombination at hotspot
Species: Schizosaccharomyces pombe
Database: PomBase single-locus phenotype annotations
Description: A cellular process phenotype in which the occurrence of meiotic recombination at one or more recombination hotspots is decreased to the background level. The basal rate of recombination (i.e. away from hotspots) may remain normal or may be decreased.
Identifier: FYPO:0005433
Synonyms: decreased meiotic recombination at recombination hotspot; hotspot-specific decreased meiotic recombination; reduced meiotic recombination at hotspot
Parent terms: is a decreased meiotic recombination

Genes whose perturbation gives this phenotype (8):
- arp5 (Ino80 complex actin-like protein Arp5): arp5delta (deletion, reporter gene assay) PMID:30373637
- arp8 (Ino80 complex subunit Arp8): arp8delta (deletion, reporter gene assay) PMID:30373637
- fft3 (protein Fft3): fft3delta (deletion, reporter gene assay) PMID:30373637
- hip1 (histone chaperone Hip1): hip1delta (deletion, reporter gene assay) PMID:30373637
- nap1 (histone H2A-H2B chaperone Nap1): nap1delta (deletion, reporter gene assay) PMID:30373637
- rrp2 (DNA translocase/ SUMO-targeted ubiquitin ligase E3): rrp2delta (deletion, reporter gene assay) PMID:30373637
- swc2 (Swr1 complex histone chaperone module subunit Swc2): swc2delta (deletion, reporter gene assay) PMID:30373637
- swr1 (Swr1 complex histone chaperone module subunit, SNF2 family ATP-dependent chromatin remodeller Swr1): swr1delta (deletion, reporter gene assay) PMID:30373637
